# fatty acid homeostasis

Organism: Bos taurus
Source: Gene Ontology annotations
Aspect: biological process
Evidence codes: IEA electronic annotation; ISS sequence or structural similarity

Any process involved in the maintenance of an internal steady state of fatty acid within an organism or cell.

Genes annotated directly (3):
- DGAT2 (diacylglycerol O-acyltransferase 2): involved in, ISS
- POLD1 (DNA polymerase delta 1, catalytic subunit): involved in, IEA; ISS
- XBP1 (X-box binding protein 1): involved in, ISS

Genes annotated directly: involved in, IEA (5):
- APOE (apolipoprotein E)
- DGAT1 (diacylglycerol O-acyltransferase 1)
- ENPP7 (ectonucleotide pyrophosphatase/phosphodiesterase 7)
- NR1H4 (nuclear receptor subfamily 1 group H member 4)
- SIRT1 (sirtuin 1)

Identifier: GO:0055089
Parent terms: is a lipid homeostasis
